ZNF275 (zinc finger protein 275)
Homo sapiens, ChEA3 tissue library, adipose

Content: genes co-expressed with the factor in samples of this tissue

Co-expressed genes (300):
RRN3P1, SEC16B, INTS3, ADGRF5, RBM5, TAL1, CD300LG, MAN2A2, TMC7, PARM1, BTNL9, ARHGEF7, FOXJ3, PDE2A, LDB2, ABO, ABLIM3, DSG2, EFCAB14, EEF2K, MYO5C, BEND7, FAM184A, ITFG2, EZH1,
RIMKLB, PCGF3, LAMA3, SNRK, LRCH1, CTD-2224J9.8, ANKRD29, AIF1L, SV2B, NLRP1, CTNND1, GATAD1, ZNF337, KLHL3, DAAM2, ERMAP, ANKRD20A17P, EPAS1, FGD5, MEF2C, NEK3, PLGLB1, RP11-96C23.11, NCBP3, PIGL,
PEX1, ZMAT1, EMP2, IFNAR2, GOLGA6L5P, ZNF133, CFAP44, CFAP70, ZNF662, IDS, C6orf141, TEK, PRPF3, MDC1, SH3BGRL2, COG1, DENND6A, AP4B1, SUN1, GPRASP1, USP13, IRAG2, RP11-949J7.8, ZFP92, AP000347.2,
SLC60A1, DDX17, AQP7, GOLGA8A, NUDT3, TARBP1, VSIG10, TAF1, MFSD6, ZNF700, CTNNBIP1, HOXB3, DPY19L2P1, CRAMP1, RP11-488L18.4, AGAP4, PTPRB, KLF11, PHB1P9, SH3BP5, ANKRD6, CAPN11, ZNF23, SPAAR, DYNC1LI2,
DSC2, MTCYBP21, VASH1, GOLGA8N, ZNF736, DTX4, KHNYN, SEC14L1, KLRA1P, PHC1, TMEM62, DENND11, AGO4, KLF8, RP4-631H13.6, CNTNAP3B, SHE, ANO1, BMS1P3, CCDC85A, TUBGCP3, ZNF160, SLC10A6, MARK1, PECAM1,
LNX1, SSUH2, NOL4L, OGA, LUC7L2, MSH5-SAPCD1, GOLGA8B, LRRC37A17P, PKP4, MTURN, KRABD4, SPTLC2, PCED1B, NKTR, ZNF211, DDX42, GOLGA8M, AGAP9, DGKE, RGL4, NAB1, HSD17B13, CRY2, FOXN3, PTPRM,
ZKSCAN8, PPFIA1, CXXC4, DIPK2B, POGZ, KDR, SNX1, KIAA1217, KANSL3, NRP1, PAXBP1, ITGA9, ZNF875, NEURL1B, CTD-2649C14.1, HECW2, NOTCH4, ABLIM1, PLEKHH2, PLCG1, RP11-159D12.5, RAPGEF5, SNX18P2, STAT5B, FNBP4,
ARHGEF15, WASHC2C, BP-2189O9.2, PAN2, SCN4A, SASH1, TIE1, KCNJ8, ELAPOR2, SMAD1, ARIH2, COL25A1, NMNAT2, A2M, NLGN4X, POU6F1, HLA-E, LRRC77P, CCDC191, ZNF83, CELF6, CDC14B, LRRC8C, IKBKB, SEMA6A,
PRKCH, PROKR1, PER3, ZNF75D, BTBD3, CALM1, S1PR1, CREB1, TNN, CYP4F12, ERG, ATG14, SEMA3G, ATXN1L, FYRD1, KLHL14, ZNF33A, OGFRL1, NOD1, PGR, SLC9A8, ZNF224, UACA, MARF1, KDM3B,
CAVIN2, HPS4, SETMAR, NR2C2, CYP26B1, SLC25A27, ATF7, EPB41L2, RAI2, SYNJ2BP, CEP68, CDH5, SAP30L, DCUN1D2, PDPR, MAGI1, RASGRF2, GIPC3, HCG9P5, AGAP6, FLT1, RAPGEF3, VWF, CYYR1, ZNF266,
DDX19B, CARD8, GIMAP8, STARD9, FAM124B, TACC1, NBPF11, ANKRD40, FMO2, ATOSA, CSAD, CHRDL1, FGF10, APBB2, ADGRL4, ITIH5, MTMR3, RNPC3, SHROOM4, TAB3, SIPA1L2, ZNF514, MASP2, TTLL3, GFOD3P,
MTUS1, CICP14, TMEM178A, PDE6C, TRIM52, AFDN, PPP1R3B, FAM13A, SNRNP200, CCDC39, DOCK9, SEPTIN7P2, NDRG2, USPL1, ERCC5, ZNF182, SCUBE2, FPGT-TNNI3K, ITGA1, ANKRD20A4P, DMTF1, CLSTN2, RP11-6L6.2, SCN11A, PPP4R1L
